Polyuria
Homo sapiens, Enrichr library DisGeNET

Set type: genes associated with a disease
Resource: https://www.disgenet.org

Genes (34):
- BSND (barttin CLCNK type accessory subunit beta)
- NPHP1 (nephrocystin 1)
- CASR (calcium sensing receptor)
- CTNS (cystinosin, lysosomal cystine transporter)
- KCNJ10 (potassium inwardly rectifying channel subfamily J member 10)
- SERPINE1 (serpin family E member 1)
- SLC12A3 (solute carrier family 12 member 3)
- CLDN16 (claudin 16)
- DOT1L (DOT1 like histone lysine methyltransferase)
- TMEM67 (transmembrane protein 67)
- AQP3 (aquaporin 3 (Gill blood group))
- LEP (leptin)
- SCT (secretin)
- SLC12A1 (solute carrier family 12 member 1)
- SLC5A2 (solute carrier family 5 member 2)
- PRKCA (protein kinase C alpha)
- AVPR2 (arginine vasopressin receptor 2)
- NPHP4 (nephrocystin 4)
- CLCNKA (chloride voltage-gated channel Ka)
- CYP24A1 (cytochrome P450 family 24 subfamily A member 1)
- AQP5 (aquaporin 5)
- AVP (arginine vasopressin)
- PTGES (prostaglandin E synthase)
- KCNJ1 (potassium inwardly rectifying channel subfamily J member 1)
- NPHP3 (nephrocystin 3)
- UMOD (uromodulin)
- OXT (oxytocin/neurophysin I prepropeptide)
- SARS2 (seryl-tRNA synthetase 2, mitochondrial)
- AQP2 (aquaporin 2)
- MAGED2 (MAGE family member D2)
- FAM20A (FAM20A golgi associated secretory pathway pseudokinase)
- WFS1 (wolframin ER transmembrane glycoprotein)
- CLCNKB (chloride voltage-gated channel Kb)
- TAFAZZIN (tafazzin, phospholipid-lysophospholipid transacylase)
